Disease: Hematopoetic Myelodysplasia
Species: Homo sapiens
Database: DisGeNET, all sources
UMLS: C2713368
Class: Pathologic Function

Score 0.3 or more (29):
- GATA1 (GATA binding protein 1)
- ASXL1 (ASXL transcriptional regulator 1)
- ATRX (ATRX chromatin remodeler)
- BMI1 (BMI1 proto-oncogene, polycomb ring finger)
- RUNX1 (RUNX family transcription factor 1)
- CDKN2B (cyclin dependent kinase inhibitor 2B)
- CTNNA1 (catenin alpha 1)
- DAPK1 (death associated protein kinase 1)
- EPO (erythropoietin)
- EZH2 (enhancer of zeste 2 polycomb repressive complex 2 subunit)
- GATA2 (GATA binding protein 2)
- HDAC1 (histone deacetylase 1)
- HFE (homeostatic iron regulator)
- KRAS (KRas proto-oncogene, GTPase)
- LYL1 (LYL1 basic helix-loop-helix family member)
- MYC (MYC proto-oncogene, bHLH transcription factor)
- TLR2 (toll like receptor 2)
- TP53 (tumor protein p53)
- U2AF1 (U2 small nuclear RNA auxiliary factor 1)
- ZRSR2 (zinc finger CCCH-type, RNA binding motif and serine/arginine rich 2)
- DLK1 (delta like non-canonical Notch ligand 1)
- CFLAR (CASP8 and FADD like apoptosis regulator)
- SPHK1 (sphingosine kinase 1)
- STAG2 (STAG2 cohesin complex component)
- PLCB1 (phospholipase C beta 1)
- SF3B1 (splicing factor 3b subunit 1)
- TET2 (tet methylcytosine dioxygenase 2)
- SAMD9 (sterile alpha motif domain containing 9)
- SMPD3 (sphingomyelin phosphodiesterase 3)

Score 0.1 to 0.3 (9):
CREBBP, EGR1, MYBL2, NPM1, POLG, SRSF2, BAP1, ATG7, SAMD9L
